GO0034587 pirna metabolic process
Homo sapiens, miEAA, miRWalk GO mature

microRNAs (3):
- hsa-miR-124-3p
- hsa-miR-484
- hsa-miR-335-5p
